Organism: Homo sapiens
Source: DisGeNET, all sources
Class: Disease or Syndrome

Score 0.3 or more (1):
COL2A1

Score 0.1 to 0.3 (13):
- PAPSS2 (3'-phosphoadenosine 5'-phosphosulfate synthase 2)
- MATN3 (matrilin 3)
- MMP13 (matrix metallopeptidase 13)
- ACAN (aggrecan)
- KIF22 (kinesin family member 22)
- DDRGK1 (DDRGK domain containing 1)
- B3GALT6 (beta-1,3-galactosyltransferase 6)
- BGN (biglycan)
- TONSL (tonsoku like, DNA repair protein)
- DDR2 (discoidin domain receptor tyrosine kinase 2)
- EXOC6B (exocyst complex component 6B)
- NANS (N-acetylneuraminate synthase)
- IARS2 (isoleucyl-tRNA synthetase 2, mitochondrial)

Score below 0.1, mostly text-mined (23):
DYM, COL9A2, COL9A3, COL10A1, COL11A1, COL11A2, COMP, HAPLN1, DCN, DDIT3, EGF, FGFR3, HSPA9, PTHLH, RPL13, SOX9, VWF, AIFM1, LONP1, PISD, UFSP2, TRPV4, RSPRY1

Disease: Spondyloepimetaphyseal disorder
UMLS: C0432211
